Organism: Homo sapiens
Source: Enrichr library Elsevier Pathway Collection
Set type: genes taking part in a curated pathway
Resource: http://www.transgene.ru/disease-pathways/

Genes (12):
ACVR1B ACVR2A ACVR2B CGA FOXL2 FSHB INHA INHBA INHBB SMAD2 SMAD3 SMAD4

Set: FSH Hyperproduction Due to INHA Mutation in Primary Ovarian Insufficiency
